# type 1 diabetes mellitus 7

Organism: Homo sapiens
Source: Alliance of Genome Resources disease annotations
Evidence codes: IEA electronic annotation

A type 1 diabetes mellitus that has material basis in mutation of the locus at chromosome 2q31.

Associated genes (1):
- NEUROD1 (neuronal differentiation 1): implicated via orthology, IEA based on Neurod1 (Mmu)

Identifier: DOID:0110746
Synonyms: IDDM7; insulin-dependent diabetes mellitus 7; T1D7
Parent terms: is a type 1 diabetes mellitus
